Organism: Homo sapiens
Source: DisGeNET, all sources
Class: Disease or Syndrome

Score below 0.1, mostly text-mined (57):
- SCN5A (sodium voltage-gated channel alpha subunit 5)
- EXOSC10 (exosome component 10)
- COPD (Pulmonary disease, chronic obstructive, severe early-onset)
- SMAD4 (SMAD family member 4)
- CRH (corticotropin releasing hormone)
- DLAT (dihydrolipoamide S-acetyltransferase)
- MEFV (MEFV innate immunity regulator, pyrin)
- MT-ND1 (mitochondrially encoded NADH dehydrogenase 1)
- MT-ND5 (mitochondrially encoded NADH dehydrogenase 5)
- TNF (tumor necrosis factor)
- TET2 (tet methylcytosine dioxygenase 2)
- AADAC (arylacetamide deacetylase)
- ABL1 (ABL proto-oncogene 1, non-receptor tyrosine kinase)
- AQP4 (aquaporin 4)
- CALR (calreticulin)
- CBL (Cbl proto-oncogene)
- CDH1 (cadherin 1)
- CMTX3 (Charcot-Marie-Tooth neuropathy, X-linked 3 (dominant))
- COL1A1 (collagen type I alpha 1 chain)
- COL12A1 (collagen type XII alpha 1 chain)
- CRP (C-reactive protein)
- DDOST (dolichyl-diphosphooligosaccharide--protein glycosyltransferase non-catalytic subunit)
- DNMT3A (DNA methyltransferase 3 alpha)
- FLNA (filamin A)
- GUCA1A (guanylate cyclase activator 1A)
- HLA-DRB1 (major histocompatibility complex, class II, DR beta 1)
- HRES1 (HTLV-1 related endogenous sequence (pseudogene))
- IL6 (interleukin 6)
- CXCL8 (C-X-C motif chemokine ligand 8)
- JAK2 (Janus kinase 2)
- MPO (myeloperoxidase)
- MT-CYB (mitochondrially encoded cytochrome b)
- PECAM1 (platelet and endothelial cell adhesion molecule 1)
- RAB4A (RAB4A, member RAS oncogene family)
- RPE65 (retinoid isomerohydrolase RPE65)
- RYR2 (ryanodine receptor 2)
- FBXW4 (F-box and WD repeat domain containing 4)
- SNRNP70 (small nuclear ribonucleoprotein U1 subunit 70)
- TRIM21 (tripartite motif containing 21)
- TPO (thyroid peroxidase)
- TTN (titin)
- VWF (von Willebrand factor)
- RUVBL1 (RuvB like AAA ATPase 1)
- PRPF8 (pre-mRNA processing factor 8)
- C1QL1 (complement C1q like 1)
- PUF60 (poly(U) binding splicing factor 60)
- MCF2L (MCF.2 cell line derived transforming sequence like)
- AIPL1 (AIP like 1 HSP90 co-chaperone)
- PTPN22 (protein tyrosine phosphatase non-receptor type 22)
- ADAMTSL4 (ADAMTS like 4)
- RNPC3 (RNA binding region (RNP1, RRM) containing 3)
- ENAH (ENAH actin regulator)
- LSM2 (LSM2 homolog, U6 small nuclear RNA and mRNA degradation associated)
- NLRP3 (NLR family pyrin domain containing 3)
- RBM45 (RNA binding motif protein 45)
- PLF (Pulmonary function)
- PSC (Cholangitis, primary sclerosing)

Disease: Overlap syndrome
UMLS: C0410000
